Gene signatures from one study
Organism: Homo sapiens
Source: MSigDB 2026.2.Hs, chemical and genetic perturbations

37 genes: ALDH18A1, ATF4, BAG3, BANF1, BATF3, CASP1, CD7, CDH15, DDR1, DNAJA1, EEF2, EIF1B, EIF4EBP1, GZMB, H2AC8, H2AX, HERPUD1, HMGB3, IARS1, IMP3, ISG15, JUND, MTHFD2, NAA38, NABP1, NORAD, RPL10A, RPL3, SERPINB9, SLC1A4, SLC7A5, SNHG6, TMOD3, TOX4, TUBB2A, UBAP2L, WDR83OS
These are: Genes most consistently regulated at 24 h by all six genotoxins tested: cisplatin, methyl methanesulfonate, mitomycin C, taxol, hydroxyurea and etoposide. Source: Table 3. Study organism: Mus musculus.
Set name: HU_GENOTOXIC_DAMAGE_24HR

36 genes: ZSCAN21, UCK1, ORC5, CKS2, KIF22, ITGB7, SYNCRIP, H3C13, MTHFD2, CDC25C, ECT2, ALAS1, CDC20, ANLN, TRAFD1, MAPRE1, BUB1, COMMD7, H2AC8, SMG5, CDT1, TNNC1, TCF19, NCDN, FAM76B, JUND, CUL1, HMGN1, H2AX, KPNA2, TIMP2, IFNAR2, PRC1, PTTG1, AURKA, NEK2
These are: Genes most consistently regulated at 4 h by all six genotoxins tested: cisplatin, methyl methanesulfonate, mitomycin C, taxol, hydroxyurea and etoposide. Source: Table 2. Study organism: Mus musculus.
Set name: HU_GENOTOXIC_DAMAGE_4HR

51 genes: RTCB, GLRX3, ATP5F1C, STRN, MIF4GD, FASTK, G3BP2, NELFE, TNFRSF18, RBBP7, TINF2, NUBP1, KRT4, HDAC6, INCENP, CREB3L1, MTDH, SLC50A1, YPEL3, FCHO1, DNAJB6, IFT25, LYPLA2, EMP3, UBE2E1, HS1BP3, NUCLEOLIN, RB1, SYNCRIP, GSTM5, TOMM34, MST1, HSD3B1, PSMA2, CCT3, JUNB, PTMA, H2AC8, HNRNPUL2, RIC8A, SOWAHC, PTP4A1, PAG1, UBXN11, API5, NUS1, NPM1, TOP2A, C4A, IPP, APEX1
These are: Genes discriminating between direct (cisplatin, MMS, mitomycin C) and indirect (paclitaxel, hydroxyurea, etoposide) acting genotoxins at 24 h time point. Source: Table 5. Study organism: Mus musculus.
Set name: HU_GENOTOXIN_ACTION_DIRECT_VS_INDIRECT_24HR

38 genes: ZEB1, KRAS, PPIE, PFKM, BACH1, SMC4, ACTB, MCL1, IFT46, GZMM, ICAM2, CLK2, KCNJ2, LRCH4, DVL2, LOXL1, CD28, SYT2, PITPNB, ACAA2, UBC, DMBT1, NRP1, ATP6V0A2, SLC1A2, NR1H2, TMEM230, ACKR4, RSRP1, SNAI2, NFKBIA, SOX1, MAK, NONO, SSBP2, VWF, ARF5, SDHAF1
These are: Genes discriminating between direct (cisplatin, MMS, mitomycin C) and indirect (paclitaxel, hydroxyurea, etoposide) acting genotoxins at 4 h time point. Source: Table 4. Study organism: Mus musculus.
Set name: HU_GENOTOXIN_ACTION_DIRECT_VS_INDIRECT_4HR

Publication: Hu T et al., PMID 15120960
Abstract: During the safety evaluation process of new drugs and chemicals, a battery of genotoxicity tests is conducted starting with in vitro genotoxicity assays. Obtaining positive results in in vitro genotoxicity tests is not uncommon. Follow-up studies to determine the biological relevance of positive genotoxicity results are costly, time consuming, and utilize animals. More efficient methods, especially for identifying a putative mode of action like an indirect mechanism of genotoxicity (where DNA molecules are not the initial primary targets), would greatly improve the risk assessment for genotoxins. To this end, we are participating in an International Life Sciences Institute (ILSI) project involving studies of gene expression changes caused by model genotoxins. The purpose of the work is to evaluate gene expression tools in general, and specifically for discriminating genotoxins that are direct-acting from indirect-acting. Our lab has evaluated gene expression changes as well as micronuclei (MN) in L5178Y TK(+/-) mouse lymphoma cells treated with six compounds. Direct-acting genotoxins (where DNA is the initial primary target) that were evaluated included the DNA crosslinking agents, mitomycin C (MMC) and cisplatin (CIS), and an alkylating agent, methyl methanesulfonate (MMS). Indirect-acting genotoxins included hydroxyurea (HU), a ribonucleotide reductase inhibitor, taxol (TXL), a microtubule inhibitor, and etoposide (ETOP), a DNA topoisomerase II inhibitor. Microarray gene expression analysis was conducted using Affymetrix mouse oligonucleotide arrays on RNA samples derived from cells which were harvested immediately after the 4 h chemical treatment, and 20 h after the 4 h chemical treatment. The evaluation of these experimental results yields evidence of differentially regulated genes at both 4 and 24 h time points that appear to have discriminating power for direct versus indirect genotoxins, and therefore may serve as a fingerprint for classifying chemicals when their mechanism of action is unknown.
